Gene set: artery development
Species: Homo sapiens
Database: Harmonizome dataset GO Biological Process Annotations 2023
Description: The progression of the artery over time, from its initial formation to the mature structure. An artery is a blood vessel that carries blood away from the heart to a capillary bed. (Gene Ontology, GO_0060840)
Link: http://amigo.geneontology.org/amigo/term/GO_0060840
Set type: biological process
Association: gene-biological process associations from curated gene annotations
Measurement: association by literature curation

Genes (24):
- ANGPTL3 (angiopoietin like 3)
- PDE2A (phosphodiesterase 2A)
- STRA6 (signaling receptor and transporter of retinol STRA6)
- HECTD1 (HECT domain E3 ubiquitin protein ligase 1)
- EFEMP2 (EGF-like fibulin extracellular matrix protein 2)
- VEGFA (vascular endothelial growth factor A)
- ENG (endoglin)
- NF1 (neurofibromin 1)
- TGFBR1 (transforming growth factor beta receptor 1)
- ROBO2 (roundabout guidance receptor 2)
- APLNR (apelin receptor)
- SMAD7 (SMAD family member 7)
- HES1 (hes family bHLH transcription factor 1)
- ACVR2B (activin A receptor type 2B)
- NELL1 (neural EGFL like 1)
- BMPR2 (bone morphogenetic protein receptor type 2)
- GJA5 (gap junction protein alpha 5)
- HOXA1 (homeobox A1)
- TBX1 (T-box transcription factor 1)
- TGFBR2 (transforming growth factor beta receptor 2)
- PKD2 (polycystin 2, transient receptor potential cation channel)
- ROBO1 (roundabout guidance receptor 1)
- ACVRL1 (activin A receptor like type 1)
- SLC2A10 (solute carrier family 2 member 10)
